Organism: Bos taurus
Source: Gene Ontology annotations
Aspect: biological process
Evidence codes: ISS sequence or structural similarity

Genes annotated directly (1):
- PARK7 (Parkinsonism associated deglycase): involved in, ISS

GO term: positive regulation of oxidative phosphorylation uncoupler activity
Any process that activates or increases the frequency, rate or extent of oxidative phosphorylation uncoupler activity.
Identifier: GO:2000277
Parent terms: is a regulation of transmembrane transporter activity; is a positive regulation of transporter activity
